Organism: Mus musculus
Source: Gene Ontology annotations
Aspect: cellular component
Evidence codes: IDA direct assay; IEA electronic annotation; ISO sequence orthology; ISS sequence or structural similarity

Genes annotated directly (7):
- Astl (astacin like metalloendopeptidase): located in, IDA PMID:22472438; IEA
- Calr (calreticulin): located in, ISS; IEA
- Calr4 (calreticulin 4): located in, IEA
- Hexb (hexosaminidase B): located in, IDA PMID:8253842; IEA
- Myh9 (myosin, heavy polypeptide 9, non-muscle): located in, IDA PMID:31118423; IEA
- Nlrp5 (NLR family, pyrin domain containing 5): located in, ISS; IEA; ISO
- Padi6 (peptidyl arginine deiminase, type VI): located in, IDA PMID:16137333; IEA

GO term: cortical granule
A secretory vesicle that is stored under the cell membrane of an egg. These vesicles fuse with the egg plasma membrane as part of egg activation and are part of the block to polyspermy.
Identifier: GO:0060473
Parent terms: is a secretory granule
